Organism: Homo sapiens
Source: Enrichr library UK Biobank GWAS v1
Set type: genes mapped to variants associated with a trait
Resource: https://www.ukbiobank.ac.uk/tag/gwas/

Genes (562):
ABCA13, ABCA8, ABHD17C, ACTL7B, ACTRT1, ADAM17, ADAM23, ADAM28, ADAM29, ADAMTS17, ADAMTS5, ADCY1, ADCYAP1, ADGRB1, ADGRB3, ADGRL3, ADPGK, AFF2, AGL, AGPAT3, AGTPBP1, AIRIM, AKAP6, AKR1E2, ALCAM,
AMPH, AMY1C, ANO3, ANXA1, AOAH, APBB2, APOOL, ARAP2, ARHGAP23, ARHGAP31, ARHGAP32, ARHGEF28, ARHGEF4, ARPP21, ARRDC3, ARX, ASCL4, ASPA, ATAD2B, ATF3, BANK1, BASP1, BCAS1, BCHE, BCKDHB,
BCL11A, BCOR, BLID, BMP6, BOD1L1, BRINP3, BTN3A3, BUB1B, C10orf126, C10orf71, C16orf78, C1QTNF7, C2CD4B, C5orf58, C6orf118, C9orf85, CA12, CA5B, CAAP1, CAB39, CACNA1D, CACNA2D3, CADPS, CAPRIN1, CASK,
CBLB, CBLIF, CBLN4, CCBE1, CCDC102B, CCDC150, CCDC178, CCNG2, CCNH, CCSER1, CDC25A, CDC42EP3, CDH13, CDH2, CDH8, CDH9, CDIN1, CENPW, CEP78, CES1, CHD1, CHN2, CHST1, CLDN11, CLEC16A,
CNOT6, CNTN6, COL1A2, COL23A1, COX4I1, CR1, CRADD, CRHR1, CRIM1, CRYBA4, CSNK1G1, CTH, CTNNBL1, CUL3, CXCL14, CYP4B1, CYRIA, DACH1, DACH2, DAOA, DBI, DDAH1, DDIT4L, DGKI, DGUOK,
DIAPH2, DISP3, DKK3, DMD, DMRT2, DNAH14, DNMT1, DOK6, DYNC1I1, EDEM1, EDIL3, EEA1, EIF2S3, EML1, EN1, ENOX1, ENPP6, EPHA5, EPHB3, ERBB4, ERICH1, EXOC2, EXT2, EYS, FADS3,
FAM117A, FAM174A, FAM20B, FAM47A, FAM47B, FAR1, FASTKD2, FBXL7, FCHSD2, FCRLB, FFAR4, FGF12, FGF13, FLRT3, FOXG1, FOXI2, FOXN3, FRG2C, FRMPD4, FSCB, FSTL5, FTMT, GABRA6, GABRG2, GALNT12,
GALNT17, GALNT2, GALNT5, GALNT6, GALNT7, GALNTL6, GAS8-AS1, GDI2, GFRA3, GH1, GLIS3, GLUD2, GNAQ, GNAT3, GPC4, GPR75-ASB3, GRAMD2B, GRIK1, GRIK2, GRM7, GRXCR1, GSDMC, GTF2H5, GULP1, GYPC,
H6PD, HAPSTR1, HAT1, HCRTR2, HEMK2, HEY1, HFM1, HGSNAT, HID1, HIP1, HIVEP2, HMGB3, HNRNPR, HPSE2, HROB, HS3ST1, HS3ST3A1, HS3ST5, HTR1A, HTR1B, HTR1E, HTR2A, HTR2C, HTR7, ID2,
IFT43, IGFBP5, IL20, IL7, IMMP2L, IPO11, IPO8, IQCB1, IRF5, IRX4, ITPR2, JRKL, KAZN, KCNE2, KCNH7, KCNK2, KCNMA1, KCNN2, KDM4C, KDM6A, KDR, KEL, KHDRBS3, KIF6, KL,
KLF9, KLHL1, KLHL28, KLHL29, KLHL33, KRT7, KRTAP10-3, LAMTOR5, LEKR1, LHFPL6, LINC00923, LINC01098, LINC01549, LINC01555, LPAR1, LRIG2, LRMDA, LRP1B, LRPPRC, LRRC4C, LRTM2, LSAMP, LY86, LY96, MAEA,
MAEL, MAF, MAGEB16, MAMLD1, MAOA, MAP2, MAP3K9, MARCHF3, MCTP1, MCTP2, MEF2C, MEI4, MEIS1, MFAP3L, MFSD6L, MGMT, MIA2, MINDY2, MIR3667HG, MKLN1, MLLT3, MLPH, MME, MMP3, MORC1,
MPDZ, MPEG1, MRPL39, MTA3, MTPN, MTRNR2L1, MTX2, MUC19, MYC, MYCN, MYL1, MYL12B, MYO1F, MYPOP, MZT2A, NALF1, NAMPTP1, NBEAL1, NCAM2, NCAPD2, NCAPD3, NCS1, NDN, NDUFS4, NEGR1,
NELL1, NEMF, NFE2L3, NID2, NIN, NMNAT3, NPAS3, NPR3, NR3C2, NRG1, NRSN1, NRXN1, NSUN3, NTF3, NTMT2, NTRK2, NTRK3, NUF2, NYAP2, OPCML, OR1J1, OSBPL3, PABPC4L, PABPC5, PAH,
PALLD, PARD3B, PAX2, PCDH10, PCDH15, PCDH19, PCDHB12, PCED1B, PCSK6, PDE3A, PDE3B, PDE4B, PDZRN4, PGLYRP2, PGRMC1, PHACTR1, PHC2, PHF14, PID1, PIK3C3, PJA1, PKD2, PKIA, PKP3, PLA2G6,
PLCB4, PLEKHH1, PLK2, PLPP7, PMAIP1, PNLIP, POU3F3, PPARGC1A, PPP4R3A, PRDM16, PREX2, PRKD1, PRNP, PRODH2, PROK2, PROX1, PRRC1, PSD2, PSMD4, PSMD7, PTER, PTK2, PTPN2, PTPRD, PTPRN2,
RAB28, RANBP17, RAPGEF2, RASL11B, RBFOX1, RBMS3, REXO1L1P, RGS7, RGS9, RIF1, RNF144A, RNF152, RNF170, RNF180, RNF8, ROBO2, RORA, RPP21, RRAGC, SARAF, SASH1, SAXO6, SBF2, SCG2, SCGB2A2,
SCUBE1, SDR9C7, SEMA3D, SEPTIN7, SERPINA1, SFMBT2, SFRP1, SGCZ, SGPP2, SH3BGRL, SH3GL2, SH3PXD2A, SIRPG, SKI, SLC10A2, SLC17A3, SLC18A1, SLC22A23, SLC24A4, SLC26A7, SLC35B3, SLC4A7, SLCO4C1, SLIT2, SLITRK1,
SMARCA1, SMARCA2, SMIM21, SNRPB2, SNX12, SNX19, SORCS1, SOX11, SP4, SPAG1, SPAG16, SPANXN1, SPATA9, SPDL1, SPIDR, SPOCK1, SPOCK3, SPOP, SPTLC3, SS18, ST6GAL2, ST7L, STARD9, STEAP4, STT3A,
STXBP5L, STXBP6, SUMF1, SUPT16H, SYN3, SYT1, SYT9, TANC1, TAOK3, TBXAS1, TCERG1L, TDP1, TDRD15, TECRL, TENM3, TENM4, TFAP2A, THAP6, THSD7B, TLCD4-RWDD3, TLE4, TLL2, TLR4, TMEM11, TMEM132E,
TMEM14A, TMEM170B, TMEM212, TMEM229A, TMEM87B, TMPRSS5, TNFRSF10C, TNFSF13B, TNIP1, TNP1, TOB1, TRDN, TRHDE, TRHR, TRIM66, TRIM71, TSHZ3, TSKU, TSLIG3A, TSN, TTC34, TTC6, TTLL7, TTYH2, TTYH3,
TXNRD1, TYW1B, UAP1, UFL1, UGT3A1, ULK2, ULK4, UNC5C, UNC5D, UQCRFS1, VASH1, VEGFC, VGLL3, VIPR2, VPS13A, VWC2L, WWOX, WWTR1, XPNPEP1, XPR1, YPEL1, ZC3H12C, ZDHHC3, ZEB1, ZEB2,
ZFP2, ZFP37, ZFYVE28, ZIC1, ZNF236, ZNF385B, ZNF426, ZNF583, ZNF608, ZNF729, ZP1, ZPLD1

Set: Time spent doing light physical activity 104920
